endothelial cell chemotaxis
Homo sapiens, Harmonizome dataset GO Biological Process Annotations 2015

The directed movement of an endothelial cell guided by a specific chemical concentration gradient. Movement may be towards a higher concentration (positive chemotaxis) or towards a lower concentration (negative chemotaxis). (Gene Ontology, GO_0035767)

Link: http://amigo.geneontology.org/amigo/term/GO:0035767
Set type: biological process

Genes (8):
- NRP1 (neuropilin 1)
- VEGFA (vascular endothelial growth factor A)
- RAB13 (RAB13, member RAS oncogene family)
- CXCL13 (C-X-C motif chemokine ligand 13)
- EGR3 (early growth response 3)
- NR4A1 (nuclear receptor subfamily 4 group A member 1)
- PLEKHG5 (pleckstrin homology and RhoGEF domain containing G5)
- CORO1B (coronin 1B)
